microRNA set: oxoglutarate dehydrogenase complex (GO:0045252)
Species: Mus musculus
Database: miEAA, GO Annotations indirect mature

microRNAs (36):
mmu-miR-669m-3p, mmu-miR-467f, mmu-miR-302a-3p, mmu-miR-3110-5p, mmu-miR-467g, mmu-miR-5127, mmu-miR-466d-3p, mmu-miR-466l-3p, mmu-miR-3085-3p, mmu-miR-717, mmu-miR-541-5p, mmu-miR-664-3p, mmu-miR-5125, mmu-miR-3097-3p, mmu-miR-466e-3p, mmu-miR-291a-5p, mmu-miR-294-3p, mmu-miR-129-1-3p, mmu-miR-466g, mmu-miR-297b-3p, mmu-miR-126a-5p, mmu-miR-1896, mmu-miR-3473d, mmu-miR-150-5p, mmu-miR-3064-5p,
mmu-miR-295-3p, mmu-miR-302d-3p, mmu-miR-466n-3p, mmu-miR-129-2-3p, mmu-miR-302b-3p, mmu-miR-674-5p, mmu-miR-291b-5p, mmu-miR-509-5p, mmu-miR-291a-3p, mmu-miR-105, mmu-miR-466a-3p
